# L-methionine biosynthetic process

Organism: Pseudomonas aeruginosa PAO1
Source: Gene Ontology annotations
Aspect: biological process
Evidence codes: IBA biological aspect of ancestor; ISS sequence or structural similarity

The chemical reactions and pathways resulting in the formation of L-methionine, the L-enantiomer of (2S)-2-amino-4-(methylsulfanyl)butanoic acid.

Genes annotated directly (1):
- hom (homoserine dehydrogenase): involved in, ISS

Genes annotated directly: involved in, IBA (4):
metXS, metE, metH, metF

Further genes annotated to more specific terms (2):
- asd (aspartate-semialdehyde dehydrogenase)
- metZ (O-succinylhomoserine sulfhydrylase)

Identifier: GO:0071265
Synonyms: L-methionine anabolism; L-methionine biosynthesis; L-methionine formation; L-methionine synthesis
Parent terms: is a sulfur amino acid biosynthetic process; is a L-methionine metabolic process; is a aspartate family amino acid biosynthetic process
Child terms with annotated genes: 'de novo' L-methionine biosynthetic process (2); L-methionine salvage (2)
